# Mental Disorders, Severe

Organism: Homo sapiens
Source: Enrichr library DisGeNET
Set type: genes associated with a disease
Resource: https://www.disgenet.org

Genes (19):
ABCB1, CNTNAP2, COMT, DDC, DGCR8, DIPK1A, DTNBP1, IFNA2, LMX1B, MAOA, NALCN, NALCN-AS1, NCKAP5, NOS1, PHF8, POMC, RIN2, TRPC6, XK
